# Progressive Psychomotor Deterioration

Organism: Homo sapiens
Source: Rat Genome Database disease ontology annotations
Evidence codes: IAGP association of genotype and phenotype

Genes annotated directly (2):
- GJC2 (gap junction protein gamma 2): IAGP from ClinVar PMID:15192806
- NOTCH3 (notch receptor 3): IAGP from ClinVar PMID:32581362

Identifier: DOID:9003208
Synonyms: Neurologic deterioration; Progressive mental deterioration; Progressive neurodegeneration; Worsening neurological symptoms
Parent terms: is a Nervous System Heredodegenerative Disorders; is a Cognitive Dysfunction
